# Autistic disorder

Organism: Homo sapiens
Source: Enrichr library Jensen DISEASES
Set type: genes associated with a disease
Resource: http://diseases.jensenlab.org/

Genes (18):
- FHIT (fragile histidine triad diadenosine triphosphatase)
- TAF1C (TATA-box binding protein associated factor, RNA polymerase I subunit C)
- MARCKS (myristoylated alanine rich protein kinase C substrate)
- RASGRP4 (RAS guanyl releasing protein 4)
- CTNNA3 (catenin alpha 3)
- SGCD (sarcoglycan delta)
- PACRG (parkin coregulated)
- LMO7DN (LMO7 downstream neighbor)
- SLTM (SAFB like transcription modulator)
- ADGRL2 (adhesion G protein-coupled receptor L2)
- NTM (neurotrimin)
- GRIK1 (glutamate ionotropic receptor kainate type subunit 1)
- MACROD2 (mono-ADP ribosylhydrolase 2)
- PARD3B (par-3 family cell polarity regulator beta)
- MAP7 (microtubule associated protein 7)
- PPP2R5C (protein phosphatase 2 regulatory subunit B'gamma)
- RGMB (repulsive guidance molecule BMP co-receptor b)
- TAS2R1 (taste 2 receptor member 1)
